Organism: Homo sapiens
Source: Enrichr library Rummagene kinases
Set type: gene sets mined from supplementary tables of open-access papers
Resource: https://rummagene.com/

Genes (25):
- AKT1 (AKT serine/threonine kinase 1)
- AKT2 (AKT serine/threonine kinase 2)
- AKT3 (AKT serine/threonine kinase 3)
- ALK (ALK receptor tyrosine kinase)
- APC (APC regulator of Wnt signaling pathway)
- ARAF (A-Raf proto-oncogene, serine/threonine kinase)
- ARFRP1 (ARF related protein 1)
- ARID1A (AT-rich interaction domain 1A)
- ARID2 (AT-rich interaction domain 2)
- ASXL1 (ASXL transcriptional regulator 1)
- ATM (ATM serine/threonine kinase)
- ATR (ATR checkpoint kinase)
- ATRX (ATRX chromatin remodeler)
- AURKA (aurora kinase A)
- AURKB (aurora kinase B)
- AXL (AXL receptor tyrosine kinase)
- BAP1 (BRCA1 associated deubiquitinase 1)
- BARD1 (BRCA1 associated RING domain 1)
- BCL2 (BCL2 apoptosis regulator)
- BCL2L2 (BCL2 like 2)
- BCL6 (BCL6 transcription repressor)
- BCOR (BCL6 corepressor)
- BCORL1 (BCL6 corepressor like 1)
- BLM (BLM RecQ like helicase)
- BRAF (B-Raf proto-oncogene, serine/threonine kinase)

Gene list: PMC6343723-kcbt-20-02-1523849-s001.docx-2-ABL1 ABL1
Study: PMC6343723
